Organism: Homo sapiens
Source: Enrichr library CellMarker 2024
Set type: marker genes of a cell type
Resource: http://bio-bigdata.hrbmu.edu.cn/CellMarker/

Genes (28):
- FKBP11 (FKBP prolyl isomerase 11)
- CD79A (CD79a molecule)
- JCHAIN (joining chain of multimeric IgA and IgM)
- IL5RA (interleukin 5 receptor subunit alpha)
- KIF19 (kinesin family member 19)
- ENAM (enamelin)
- PNOC (prepronociceptin)
- PIM2 (Pim-2 proto-oncogene, serine/threonine kinase)
- IGLL1 (immunoglobulin lambda like polypeptide 1)
- IGLL5 (immunoglobulin lambda like polypeptide 5)
- MUC20 (mucin 20, cell surface associated)
- S100A9 (S100 calcium binding protein A9)
- MEI1 (meiotic double-stranded break formation protein 1)
- IGL (immunoglobulin lambda locus)
- LCN8 (lipocalin 8)
- SDC1 (syndecan 1)
- TNFRSF17 (TNF receptor superfamily member 17)
- CPNE5 (copine 5)
- POU2AF1 (POU class 2 homeobox associating factor 1)
- PARM1 (prostate androgen-regulated mucin-like protein 1)
- DERL3 (derlin 3)
- FCRL5 (Fc receptor like 5)
- MZB1 (marginal zone B and B1 cell specific protein)
- TAS1R3 (taste 1 receptor member 3)
- JSRP1 (junctional sarcoplasmic reticulum protein 1)
- PKHD1L1 (PKHD1 like 1)
- S100A8 (S100 calcium binding protein A8)
- TNFRSF13C (TNF receptor superfamily member 13C)

Gene list: Plasma Cell Kidney Human
